Organism: Rattus norvegicus
Source: Reactome, Enrichment Map gene sets
Note: members projected from human orthologs

Genes (3):
- Cd36 (CD36 molecule)
- Acsl3 (acyl-CoA synthetase long-chain family member 3)
- Acsl4 (acyl-CoA synthetase long-chain family member 4)

Pathway: Intracellular metabolism of fatty acids regulates insulin secretion
Identifier: R-RNO-434313.1
